GO0021984 adenohypophysis development
Homo sapiens, miEAA, miRWalk GO mature

microRNAs (23):
hsa-let-7b-5p, hsa-miR-122-5p, hsa-miR-125b-5p, hsa-miR-126-3p, hsa-miR-128-3p, hsa-miR-140-5p, hsa-miR-145-5p, hsa-miR-199b-5p, hsa-miR-21-5p, hsa-miR-222-3p, hsa-miR-23a-3p, hsa-miR-296-3p, hsa-miR-324-5p, hsa-miR-326, hsa-miR-331-3p, hsa-miR-338-3p, hsa-miR-34a-5p, hsa-miR-34b-3p, hsa-miR-34c-5p, hsa-miR-429, hsa-miR-522-3p, hsa-miR-524-5p, hsa-miR-92a-3p
